Organism: Drosophila melanogaster
Source: FlyEnrichr library GO Biological Process GeneRIF
Set type: genes linked to the term through PubMed papers that mention both

Genes (19):
Mcm10, BEAF-32, bdl, gl, Mp, dpp, ato, Su(var)205, par-1, Inx2, hpo, sev, Egfr, fra, N, tau, net, eya, Usp5

Set: regulation of photoreceptor cell differentiation (GO:0046532)
